# PD242114

Organism: Homo sapiens
Source: Probes & Drugs

Targets (4):
- ADORA1 (adenosine A1 receptor): cellular pActivity 5.55
- TIMM10 (translocase of inner mitochondrial membrane 10): biochemical pActivity 4.12
- TIMM23 (translocase of inner mitochondrial membrane 23): biochemical pActivity 4.12
- TMIGD3 (transmembrane and immunoglobulin domain containing 3): cellular pActivity 6.42
